Organism: Macaca mulatta
Source: Gene Ontology annotations
Aspect: biological process
Evidence codes: ISS sequence or structural similarity

Genes annotated directly (1):
- ESR1 (estrogen receptor 1): involved in, ISS

GO term: positive regulation of nitric-oxide synthase activity
Any process that activates or increases the activity of the enzyme nitric-oxide synthase.
Identifier: GO:0051000
Synonyms: nitric-oxide synthase activator; NOS activator; positive regulation of NOS activity; up regulation of nitric-oxide synthase activity; up-regulation of nitric-oxide synthase activity; upregulation of nitric-oxide synthase activity
Parent terms: is a regulation of nitric-oxide synthase activity; is a positive regulation of oxidoreductase activity
